Organism: Homo sapiens
Source: GTRD 20.06 (part 5 of 7)
Method: at least one ChIP-seq meta-cluster of the factor in the promoter, -1000 to +100 bp from the transcription start site

Bound genes, continued:
LINC01990, LINC02015, LINC02018, LINC02022, LINC02026, LINC02028, LINC02029, LINC02043, LINC02068, LINC02090, LINC02093, LINC02097, LINC02099, LINC02102, LINC02105, LINC02125, LINC02166, LINC02168, LINC02175, LINC02193, LINC02202, LINC02205, LINC02217, LINC02226, LINC02236,
LINC02259, LINC02265, LINC02273, LINC02275, LINC02280, LINC02288, LINC02323, LINC02324, LINC02331, LINC02352, LINC02356, LINC02361, LINC02363, LINC02366, LINC02377, LINC02391, LINC02404, LINC02410, LINC02412, LINC02418, LINC02453, LINC02458, LINC02476, LINC02482, LINC02499,
LINC02518, LINC02522, LINC02530, LINC02537, LINC02542, LINC02550, LINC02569, LINC02576, LINC02579, LINC02593, LINC02609, LINC02610, LINC02614, LINC02615, LINC02623, LINC02642, LINC02644, LINC02683, LINC02709, LINC02722, LINC02724, LINC02728, LINC02733, LINC02739, LINC02747,
LINC02762, LINC02764, LINC02777, LINC02798, LINC02800, LINC02817, LINC02846, LINC02848, LINC02851, LINC02863, LINC02875, LINC02889, LINC02898, LINC02901, LINC02909, LINC02944, LINC02947, LINC02965, LINC02980, LINC02981, LINC02983, LINC02985, LINC02987, LINC02990, LINC02995,
LINC03009, LINC03011, LINC03013, LINC03014, LINC03015, LINC03016, LINC03021, LINC03033, LINC03034, LINC03040, LINC03050, LINC03062, LINC03064, LINC03065, LINC03093, LINC03100, LINC03110, LINC03140, LINC03143, LINC03146, LINC03234, LINGO1, LINGO1-AS1, LINS1, LIPA,
LIPC, LIPE, LIPG, LIPT1, LIPT2, LIPT2-AS1, LITAF, LITAFD, LITATS1, LIX1, LIX1L, LIX1L-AS1, LLGL1, LLGL2, LLPH, LLPH-DT, LMAN1, LMAN2, LMAN2L, LMBR1, LMBR1L, LMBRD1, LMBRD2, LMCD1, LMF1,
LMF2, LMLN, LMNA, LMNB1, LMNB1-DT, LMNB2, LMNTD2, LMO2, LMO4, LMO7, LMO7-AS1, LMTK2, LMTK3, LNC-LBCS, LNC-RHL1, LNCATV, LNCOC1, LNCPRESS1, LNCTAM34A, LNPEP, LNPK, LNX2, LOC100128059, LOC100128362, LOC100128770,
LOC100129949, LOC100130357, LOC100130587, LOC100130612, LOC100131496, LOC100132078, LOC100132280, LOC100287014, LOC100287290, LOC100288637, LOC100288803, LOC100289230, LOC100419318, LOC100419654, LOC100419891, LOC100420385, LOC100420845, LOC100421468, LOC100421658, LOC100422020, LOC100422188, LOC100422399, LOC100422633, LOC100505942, LOC100505985,
LOC100506235, LOC100506405, LOC100506474, LOC100507053, LOC100507250, LOC100507336, LOC100507562, LOC100533631, LOC100652758, LOC100996437, LOC100996660, LOC101060000, LOC101060067, LOC101926907, LOC101927018, LOC101927259, LOC101927344, LOC101927377, LOC101927413, LOC101927557, LOC101927572, LOC101927609, LOC101927687, LOC101927702, LOC101927708,
LOC101927769, LOC101927993, LOC101928053, LOC101928093, LOC101928401, LOC101928450, LOC101928565, LOC101928881, LOC101928924, LOC101929130, LOC101929270, LOC101929408, LOC101929488, LOC101929566, LOC101929609, LOC101929657, LOC101929698, LOC102723324, LOC102723690, LOC102723701, LOC102723834, LOC102724087, LOC102724877, LOC105274304, LOC105369147,
LOC105369167, LOC105369187, LOC105369728, LOC105369885, LOC105370103, LOC105370489, LOC105370532, LOC105370777, LOC105370921, LOC105370941, LOC105370947, LOC105370969, LOC105371062, LOC105371083, LOC105371240, LOC105371335, LOC105371401, LOC105371430, LOC105371574, LOC105371734, LOC105371773, LOC105371899, LOC105372165, LOC105372253, LOC105372295,
LOC105372430, LOC105372480, LOC105372705, LOC105372725, LOC105373346, LOC105373418, LOC105373496, LOC105373888, LOC105374971, LOC105375070, LOC105375224, LOC105375781, LOC105375861, LOC105375903, LOC105375924, LOC105376060, LOC105376314, LOC105376805, LOC105376892, LOC105377134, LOC105377155, LOC105377329, LOC105377543, LOC105378333, LOC105378482,
LOC105378933, LOC105379327, LOC107984377, LOC107984643, LOC107984851, LOC107984948, LOC107985688, LOC107986277, LOC107986837, LOC112268136, LOC112268198, LOC112268270, LOC115308161, LOC122526780, LOC124900193, LOC124900242, LOC124900246, LOC124900275, LOC124900291, LOC124900306, LOC124900316, LOC124900320, LOC124900322, LOC124900339, LOC124900372,
LOC124900375, LOC124900380, LOC124900399, LOC124900406, LOC124900409, LOC124900414, LOC124900430, LOC124900476, LOC124900536, LOC124900559, LOC124901355, LOC124901405, LOC124901449, LOC124901499, LOC124901582, LOC124901635, LOC124902105, LOC124902108, LOC124902280, LOC124902453, LOC124902629, LOC124902769, LOC124902860, LOC124902923, LOC124902964,
LOC124903031, LOC124903372, LOC124903387, LOC124903567, LOC124903629, LOC124903667, LOC124903770, LOC124903852, LOC124904039, LOC124904048, LOC124904072, LOC124904153, LOC124904154, LOC124904411, LOC124904478, LOC124904613, LOC124904631, LOC124904695, LOC124904721, LOC124904795, LOC124904806, LOC124904890, LOC124904917, LOC124905134, LOC124905170,
LOC124906194, LOC124906209, LOC124906712, LOC124907725, LOC124907890, LOC124908064, LOC124909376, LOC124909496, LOC127814295, LOC158434, LOC284788, LOC339666, LOC388282, LOC392787, LOC400622, LOC613206, LOC642474, LOC645967, LOC646548, LOC729732, LOC730098, LOC93429, LOH12CR2, LONP1, LONP2,
LONRF1, LONRF3, LOX, LOXL1-AS1, LOXL2, LOXL3, LPAR2, LPAR5, LPAR6, LPCAT1, LPCAT3, LPCAT4, LPGAT1, LPGAT1-AS1, LPIN1, LPIN2, LPIN3, LPP, LPP-AS2, LPXN, LRAT, LRATD1, LRATD2, LRBA, LRCH1,
LRCH3, LRCH4, LRFN4, LRG1, LRGUK, LRIF1, LRIG1, LRIG2, LRIG2-DT, LRIG3, LRMDA, LRP10, LRP11, LRP11-AS1, LRP12, LRP2, LRP2BP, LRP3, LRP4-AS1, LRP5L, LRP6, LRP8, LRPAP1, LRPPRC, LRR1,
LRRC1, LRRC14, LRRC14B, LRRC15, LRRC20, LRRC23, LRRC25, LRRC27, LRRC28, LRRC32, LRRC34, LRRC36, LRRC37A3, LRRC37A5P, LRRC37B, LRRC4, LRRC40, LRRC41, LRRC42, LRRC45, LRRC46, LRRC47, LRRC49, LRRC4C, LRRC51,
LRRC56, LRRC57, LRRC58, LRRC59, LRRC61, LRRC63, LRRC71, LRRC73, LRRC74A, LRRC74B, LRRC75B, LRRC77P, LRRC8A, LRRC8B, LRRC8C, LRRC8C-DT, LRRC8D, LRRC8E, LRRC9, LRRCC1, LRRD1, LRRFIP1, LRRFIP2, LRRIQ3, LRRK1,
LRRK2, LRRN2, LRRTM3, LRSAM1, LRWD1, LSAMP, LSG1, LSM1, LSM10, LSM11, LSM12, LSM14A, LSM14B, LSM2, LSM4, LSM5, LSM6, LSM7, LSM8, LSP1, LSR, LSS, LST1, LTA, LTA4H,
LTAP1, LTB, LTB4R, LTBP1, LTBP2, LTBP3, LTBP4, LTBR, LTN1, LTO1, LTV1, LUC7L, LUC7L2, LUC7L3, LUCAT1, LURAP1, LUZP1, LXN, LY6E, LY6G5C, LY6K, LY75, LY75-CD302, LY86, LY86-AS1,
LY9, LY96, LYAR, LYL1, LYN, LYNX1, LYPD5, LYPD6B, LYPLA1, LYPLA2, LYPLAL1, LYPLAL1-DT, LYRM1, LYRM2, LYRM4, LYRM7, LYRM9, LYSET, LYSMD1, LYSMD2, LYSMD3, LYSMD4, LYST, LYVE1, LYZ,
LZIC, LZTFL1, LZTR1, LZTS1, LZTS2, LZTS3, M6PR, MAB21L3, MACC1, MACF1, MACIR, MACO1, MACROD1, MACROD2, MACROH2A1, MAD1L1, MAD2L1, MAD2L1BP, MAD2L2, MADCAM1, MADD, MADD-AS1, MAEA, MAF, MAF1,
MAFA, MAFB, MAFF, MAFG, MAFK, MAG, MAGED1, MAGED2, MAGEF1, MAGEH1, MAGI1-IT1, MAGI2, MAGI2-AS3, MAGI3, MAGIX, MAGOH, MAGOH-DT, MAGOHB, MAGT1, MAIP1, MAK, MAK16, MAL2, MALAT1, MALL,
MALSU1, MALT1, MALT1-AS1, MAMDC2, MAMDC4, MAML1, MAML2, MAML3, MAMSTR, MAN1A1, MAN1A2, MAN1B1, MAN1B1-DT, MAN1C1, MAN2A1, MAN2A2, MAN2B1, MAN2C1, MANBA, MANBAL, MANEA, MANEA-DT, MANEAL, MANF, MANSC1,
MAOA, MAOB, MAP1A, MAP1LC3A, MAP1LC3B, MAP1LC3B2, MAP1S, MAP2, MAP2K1, MAP2K2, MAP2K3, MAP2K4, MAP2K5, MAP2K5-DT, MAP2K6, MAP2K7, MAP3K1, MAP3K10, MAP3K11, MAP3K12, MAP3K13, MAP3K14, MAP3K2, MAP3K2-DT, MAP3K20,
MAP3K21, MAP3K3, MAP3K4, MAP3K4-AS1, MAP3K5, MAP3K6, MAP3K7, MAP3K7CL, MAP3K8, MAP3K9, MAP3K9-DT, MAP4, MAP4K1, MAP4K2, MAP4K3, MAP4K3-DT, MAP4K4, MAP4K5, MAP6D1, MAP7-AS1, MAP7D1, MAP7D3, MAP9, MAPDA, MAPK1,
MAPK10, MAPK11, MAPK12, MAPK13, MAPK14, MAPK1IP1L, MAPK3, MAPK6, MAPK6-DT, MAPK7, MAPK8, MAPK8IP1, MAPK8IP2, MAPK8IP3, MAPK8IP3-AS1, MAPK9, MAPK9-DT, MAPKAP1, MAPKAPK2, MAPKAPK3, MAPKAPK5, MAPKAPK5-AS1, MAPKBP1, MAPRE2, MAPRE3,
MAPT, MAPT-IT1, MARCHF1, MARCHF2, MARCHF3, MARCHF4, MARCHF5, MARCHF6, MARCHF6-DT, MARCHF7, MARCHF8, MARCHF9, MARCKS, MARF1, MARK2, MARK2P4, MARK3, MARK4, MARS1, MARS2, MAS1L, MASP1, MASP2, MAST1, MAST2,
MAST4, MASTL, MAT1A, MAT2A, MAT2B, MATCAP1, MATCAP2, MATK, MATN1, MATN1-AS1, MATN3, MATR3, MAU2, MAVS, MAX, MAZ, MB21D2, MBD1, MBD2, MBD3, MBD3L1, MBD4, MBD5, MBD6, MBIP,
MBL2, MBLAC1, MBLAC2, MBNL1, MBNL1-AS1, MBNL2, MBNL3, MBOAT1, MBOAT7, MBP, MBTD1, MBTPS1, MBTPS2, MC4R, MC5R, MCAM, MCAT, MCCC1, MCCC2, MCEE, MCF2L, MCF2L2, MCF2L2P1, MCFD2, MCIDAS,
MCL1, MCM10, MCM2, MCM3, MCM3AP, MCM3AP-AS1, MCM4, MCM5, MCM6, MCM7, MCM8, MCM8-AS1, MCM9, MCMBP, MCOLN1, MCOLN2, MCOLN3, MCPH1, MCPH1-DT, MCRIP1, MCRIP2, MCRS1, MCTP2, MCTS1, MCTS2,
MCU, MCUB, MCUR1, MDC1, MDFIC, MDGA1, MDH1, MDH1B, MDH2, MDM2, MDM4, MDN1, MDP1, MDS2, ME2, MEA1, MEAF6, MEAK7, MECOM, MECP2, MECR, MED1, MED10, MED11, MED12,
MED12L, MED13, MED13L, MED14, MED15, MED16, MED17, MED18, MED19, MED20, MED21, MED22, MED23, MED24, MED25, MED26, MED27, MED28, MED29, MED30, MED31, MED4, MED6, MED7, MED8,
MED9, MEF2A, MEF2C, MEF2C-AS1, MEF2C-AS2, MEF2D, MEGF6, MEGF8, MEGF9, MEIG1, MEIS1, MEIS2, MELK, MELTF, MELTF-AS1, MEMO1, MEMO1P4, MEN1, MEOX2, MEP1A, MEPCE, MERTK, MESD, MEST, MET,
METAP1, METAP1D, METAP2, Metazoa_SRP, METRN, METRNL, METTL1, METTL13, METTL14, METTL14-DT, METTL15, METTL16, METTL17, METTL18, METTL21A, METTL22, METTL23, METTL25, METTL25B, METTL26, METTL2A, METTL2B, METTL3, METTL4, METTL5,
METTL6, METTL8, METTL9, MEX3A, MEX3B, MEX3C, MEX3D, MFAP1, MFAP3, MFF, MFF-DT, MFGE8, MFHAS1, MFN1, MFN2, MFNG, MFSD1, MFSD11, MFSD12, MFSD2A, MFSD6, MFSD8, MGA, MGAT1, MGAT2,
MGAT3, MGAT4A, MGAT4B, MGAT5, MGAT5B, MGC16275, MGLL, MGME1, MGMT, MGP, MGRN1, MGST2, MGST3, MHENCR, MIA2, MIA2-AS1, MIA3, MIAT, MIATNB, MIB1, MIB2, MICA, MICAL1, MICAL2, MICAL3,
MICALL2, MICB, MICOS10, MICOS10-DT, MICOS13, MICU1, MICU2, MICU3, MID1IP1, MIDEAS, MIDEAS-AS1, MIDN, MIEF1, MIEF2, MIEN1, MIER1, MIER2, MIER3, MIF, MIF4GD, MIF4GD-DT, MIGA1, MIGA2, MIIP, MILIP,
MILR1, MIMS1, MIMS2, MINCR, MINDY2, MINDY2-DT, MINDY3, MINK1, MINPP1, MIOS, MIPEP, MIPEPP3, MIR1-1HG, MIR100HG, MIR103A2, MIR1203, MIR1205, MIR1207, MIR1208, MIR1224, MIR1284, MIR1286, MIR1289-1, MIR1290, MIR1302-3,
MIR130AHG, MIR132, MIR1322, MIR138-1, MIR142HG, MIR146B, MIR148B, MIR150, MIR153-1, MIR1538, MIR155HG, MIR17HG, MIR181A2HG, MIR186, MIR190A, MIR190B, MIR191, MIR1915, MIR1915HG, MIR193A, MIR193B, MIR193BHG, MIR194-1, MIR194-2HG, MIR199A1,
MIR200C, MIR200CHG, MIR210, MIR210HG, MIR2113HG, MIR2114, MIR223HG, MIR2278, MIR22HG, MIR23A, MIR27A, MIR300, MIR30E, MIR3131, MIR3142HG, MIR3143, MIR3147, MIR3147HG, MIR3150BHG, MIR3153, MIR3155A, MIR3161, MIR3165, MIR3178, MIR3181,
MIR3188, MIR3189, MIR3190, MIR3195, MIR3199-2, MIR320A, MIR320C1, MIR339, MIR340, MIR345, MIR34AHG, MIR34C, MIR3613, MIR3622B, MIR3649, MIR3659, MIR3659HG, MIR365A, MIR3661, MIR3662, MIR3663, MIR3665, MIR3667HG, MIR3678, MIR3680-1,
MIR3680-2, MIR3681HG, MIR3692, MIR375, MIR378A, MIR378D2HG, MIR3907, MIR3912, MIR3913-1, MIR3914-2, MIR3926-2, MIR3928, MIR3936HG, MIR3945, MIR3945HG, MIR3973, MIR3976HG, MIR425, MIR4256, MIR4257, MIR4258, MIR4266, MIR4281, MIR4290, MIR4305,
MIR4317, MIR4322, MIR4324, MIR4421, MIR4422HG, MIR4425, MIR4428, MIR4434, MIR4435-2, MIR4435-2HG, MIR4437, MIR4449, MIR4453HG, MIR4456, MIR4458HG, MIR4462, MIR4464, MIR4466, MIR4470, MIR4479, MIR4482, MIR4487, MIR449C, MIR4500HG, MIR4505,
MIR4512, MIR4513, MIR4515, MIR4519, MIR4521, MIR4522, MIR4525, MIR4527HG, MIR4530, MIR4531, MIR4536-1, MIR4540, MIR4638, MIR4645, MIR4659B, MIR4663, MIR4664, MIR4665, MIR4672, MIR4674, MIR4690, MIR4695, MIR4703, MIR4706, MIR4710,
MIR4715, MIR4716, MIR4727, MIR4733, MIR4734, MIR4736, MIR4744, MIR4752, MIR4754, MIR4757, MIR4767, MIR4780, MIR4787, MIR4795, MIR4799, MIR486-1, MIR496, MIR4999, MIR5087, MIR5091, MIR5093, MIR5094, MIR5188, MIR5189, MIR5194,
MIR5195, MIR524, MIR544B, MIR548A3, MIR548AA1, MIR548AB, MIR548AC, MIR548AL, MIR548AP, MIR548AR, MIR548AT, MIR548AW, MIR548AZ, MIR548C, MIR548D1, MIR548H2, MIR548H3, MIR548H4, MIR548I4, MIR548J, MIR548Q, MIR548W, MIR548X2, MIR548Y, MIR548Z,
MIR549A, MIR550A1, MIR550A2, MIR5583-2, MIR5588, MIR567, MIR5680, MIR5683, MIR5695, MIR5696, MIR570, MIR5700, MIR5707, MIR5708, MIR5787, MIR589, MIR595, MIR599, MIR6068, MIR6080, MIR6081, MIR6089, MIR6090, MIR6129, MIR616,
MIR618, MIR626, MIR629, MIR634, MIR638, MIR641, MIR648, MIR6508, MIR6509, MIR6718, MIR6720, MIR6728, MIR6745, MIR6757, MIR676, MIR6771, MIR6781, MIR6807, MIR6813, MIR6821, MIR6853, MIR6855, MIR6871, MIR7-3, MIR7-3HG,
MIR7153, MIR7155, MIR759, MIR760, MIR762HG, MIR7848, MIR7852, MIR7973-1, MIR8061, MIR875, MIR885, MIR9-3HG, MIR933, MIRLET7A1, MIRLET7A1HG, MIRLET7F1, MIRLET7I, MIRLET7IHG, MIS12, MIS18A, MIS18BP1, MISFA, MISO1, MISP, MISP3,
MITD1, MITF, MIX23, MIXL1, MKI67, MKKS, MKLN1, MKLN1-AS, MKNK1, MKNK2, MKRN1, MKRN2, MKRN2OS, MKRN3, MKS1, MKX, MLC1, MLEC, MLF1, MLF1-DT, MLF2, MLH1, MLKL, MLLT1, MLLT10,
MLLT3, MLLT6, MLPH, MLST8, MLX, MLXIP, MLXIPL, MLYCD, MMAB, MMACHC, MMADHC, MMD, MME, MMP11, MMP15, MMP2, MMP23B, MMP24OS, MMP25, MMP28, MMRN1, MMS19, MMS22L, MMUT, MN1,
MNAT1, MND1, MNMIP1, MNS1, MNT, MNX1, MOAP1, MOB1A, MOB1B, MOB3A, MOB3B, MOB3C, MOB4, MOCOS, MOCS2, MOCS2-DT, MOCS3, MOGAT3, MOK, MON1A, MON1B, MON2, MORC2, MORC3, MORC4,
MORF4L1, MORF4L2, MORN1, MORN4, MORN5, MOSMO, MOSPD1, MOSPD2, MOSPD3, MOV10, MOV10L1, MPC1, MPC2, MPDU1, MPDU1-AS1, MPEG1, MPG, MPHOSPH10, MPHOSPH6, MPHOSPH8, MPHOSPH9, MPI, MPLKIP, MPND, MPP1,
MPP2, MPP7, MPPE1, MPRIP, MPST, MPV17, MPV17L, MPV17L2, MPZ, MPZL1, MPZL3, MRAP, MRAS, MRE11, MRFAP1, MRFAP1L1, MRFAP1L2, MRGBP, MRGPRG-AS1, MRI1, MRLN, MRM1, MRM2, MRM3, MRNIP,
MRNIP-DT, MRO, MROCKI, MROH1, MROH2A, MROH6, MROH7, MROH7-TTC4, MROH8, MRPL1, MRPL10, MRPL11, MRPL12, MRPL13, MRPL14, MRPL15, MRPL16, MRPL17, MRPL18, MRPL19, MRPL2, MRPL20, MRPL20-AS1, MRPL21, MRPL22,
MRPL24, MRPL27, MRPL28, MRPL3, MRPL30, MRPL32, MRPL33, MRPL34, MRPL35, MRPL36, MRPL37, MRPL38, MRPL39, MRPL4, MRPL40, MRPL42, MRPL43, MRPL44, MRPL45, MRPL46, MRPL47, MRPL48, MRPL49, MRPL50, MRPL51,
MRPL52, MRPL53, MRPL54, MRPL55, MRPL57, MRPL58, MRPL9, MRPS10, MRPS11, MRPS12, MRPS14, MRPS15, MRPS16, MRPS17, MRPS18A, MRPS18B, MRPS18C, MRPS2, MRPS21, MRPS22, MRPS23, MRPS24, MRPS25, MRPS26, MRPS27,
MRPS28, MRPS30, MRPS30-DT, MRPS31, MRPS31P5, MRPS33, MRPS34, MRPS35, MRPS5, MRPS6, MRPS7, MRRF, MRS2, MRTFA, MRTFB, MRTO4, MS4A1, MS4A14, MS4A4A, MS4A6A, MS4A7, MSANTD2, MSANTD2-AS1, MSANTD4, MSC,
MSC-AS1, MSH2, MSH3, MSH5, MSH5-SAPCD1, MSH6, MSI2, MSL1, MSL2, MSL3, MSL3P1, MSMO1, MSMP, MSR1, MSRA, MSRB1, MSRB2, MST1, MSTO1, MSX1, MT-ATP6, MT-ATP8, MT-CO1, MT-CO2, MT-CO3,
MT-CYB, MT-ND1, MT-ND2, MT-ND3, MT-ND4, MT-ND4L, MT-ND5, MT-ND6, MT-RNR1, MT-RNR2, MT-TA, MT-TC, MT-TD, MT-TE, MT-TF, MT-TG, MT-TH, MT-TI, MT-TK, MT-TL1, MT-TL2, MT-TM, MT-TN, MT-TP, MT-TQ,
MT-TR, MT-TS1, MT-TS2, MT-TT, MT-TW, MT-TY, MT1F, MT1G, MT1IP, MT1X, MT2A, MTA1-DT, MTA2, MTA3, MTAP, MTARC1, MTARC2, MTATP8P2, MTBP, MTCH1, MTCH2, MTCL1, MTCL2, MTCO3P12, MTCO3P47,
MTDH, MTERF1, MTERF2, MTERF3, MTERF4, MTF1, MTF2, MTFMT, MTFP1, MTFR1, MTFR1L, MTFR2, MTG1, MTG2, MTHFD1, MTHFD1L, MTHFD2, MTHFD2L, MTHFR, MTHFS, MTHFSD, MTIF2, MTIF3, MTLN, MTM1,
MTMR1, MTMR10, MTMR12, MTMR14, MTMR2, MTMR3, MTMR4, MTMR8, MTMR9, MTMR9LP, MTNAP1, MTND1P15, MTND2P13, MTND2P28, MTND5P11, MTO1, MTOR, MTOR-AS1, MTPAP, MTPN, MTR, MTRES1, MTREX, MTRF1, MTRF1L,
MTRFR, MTRR, MTSS1, MTSS2, MTTP, MTURN, MTUS1, MTUS1-DT, MTUS2, MTX1, MTX2, MTX3, MUC1, MUC12-AS1, MUC19, MUC20, MUC5AC, MUCL1, MUL1, MUS81, MUTYH, MVB12A, MVB12B, MVK, MVP,
MX1, MX2, MXD1, MXD3, MXD4, MXI1, MXRA7, MYADM, MYB, MYBBP1A, MYBL1, MYBL2, MYBPC1, MYBPC2, MYBPHL, MYC, MYCBP, MYCBP2, MYCBP2-AS1, MYCBPAP, MYCL, MYCN, MYD88, MYDGF, MYEF2,
MYEOV, MYG1, MYH10, MYH7B, MYH9, MYH9-DT, MYL11, MYL12-AS1, MYL12A, MYL12B, MYL3, MYL4, MYL5, MYL6, MYL6B, MYL6B-AS1, MYLIP, MYLK, MYLK3, MYNN, MYO10, MYO15A, MYO15B, MYO16, MYO18A,
MYO18B, MYO19, MYO1B, MYO1C, MYO1D, MYO1E, MYO1F, MYO1G, MYO3B, MYO3B-AS1, MYO5A, MYO6, MYO7A, MYO7B, MYO9A, MYO9B, MYOM1, MYOM2, MYOM3, MYORG, MYPOP, MYRFL, MYSM1, MZB1, MZF1,
MZT1, MZT2A, MZT2B, N4BP1, N4BP2, N4BP2L1, N4BP2L2, N4BP3, NAA15, NAA16, NAA20, NAA25, NAA30, NAA35, NAA38, NAA40, NAA50, NAA50P2, NAA60, NAA80, NAAA, NAALAD2, NAALADL2, NAB1, NAB2,
NABP1, NABP2, NACA, NACA4P, NACAD, NACC1, NADK, NADK2, NADSYN1, NAE1, NAF1, NAGA, NAGK, NAGLU, NAGPA, NAGPA-AS1, NAIF1, NALF2, NALT1, NAMPT, NAMPT-AS1, NANOGP8, NANOS1, NANP, NANS,
NAP1L1, NAP1L4, NAPA, NAPB, NAPEPLD, NAPG, NAPRT, NAPSB, NARF, NARF-AS2, NARS1, NARS2, NASP, NAT1, NAT10, NAT14, NAT16, NAT8, NAT9, NATD1, NAXD, NAXD-AS1, NBAS, NBDY, NBEA,
NBEAL1, NBEAL2, NBEAP2, NBN, NBPF1, NBPF11, NBPF12, NBPF14, NBPF19, NBPF25P, NBPF26, NBR1, NBR2, NCALD, NCAM2, NCAPD2, NCAPD2P1, NCAPD3, NCAPG, NCAPG2, NCAPH, NCAPH2, NCBP1, NCBP2, NCBP2-AS1,
NCBP2AS2, NCBP2L, NCBP3, NCDN, NCEH1, NCF2, NCF4, NCK1, NCK1-DT, NCK2, NCKAP1, NCKAP1L, NCKAP5L, NCKIPSD, NCLN, NCMAP, NCOA1, NCOA2, NCOA3, NCOA4, NCOA5, NCOA6, NCOA7, NCOA7-AS1, NCOR1,
NCOR2, NCR3LG1, NCSTN, NDC1, NDC80, NDE1, NDE1P2, NDEL1, NDFIP2, NDFIP2-AS1, NDOR1, NDRG1, NDRG2, NDRG3, NDST1, NDST2, NDST3, NDUFA1, NDUFA10, NDUFA11, NDUFA12, NDUFA13, NDUFA2, NDUFA3, NDUFA5,
NDUFA6, NDUFA6-DT, NDUFA7, NDUFA8, NDUFA9, NDUFAB1, NDUFAF1, NDUFAF2, NDUFAF3, NDUFAF4, NDUFAF5, NDUFAF6, NDUFAF7, NDUFAF8, NDUFB1, NDUFB10, NDUFB11, NDUFB2, NDUFB2-AS1, NDUFB2P1, NDUFB3, NDUFB4, NDUFB4P12, NDUFB5, NDUFB6,
NDUFB7, NDUFB8, NDUFB9, NDUFC1, NDUFC2, NDUFC2-KCTD14, NDUFS1, NDUFS2, NDUFS3, NDUFS4, NDUFS5, NDUFS6, NDUFS7, NDUFS8, NDUFV1, NDUFV1-DT, NDUFV2, NDUFV2-AS1, NDUFV3, NEAT1, NEBL, NECAB3, NECAP1, NECAP2, NECTIN1,
NECTIN3, NEDD1, NEDD4, NEDD4L, NEDD8, NEDD8-MDP1, NEDD9, NEGR1, NEIL1, NEIL2, NEIL3, NEK1, NEK10, NEK11, NEK2-DT, NEK3, NEK4, NEK5, NEK6, NEK7, NEK8, NEK9, NELFA, NELFB, NELFCD,
NELFE, NELL2, NEMF, NEMP1, NEMP2, NEMP2-DT, NENF, NENFP3, NEO1, NEPRO-AS1, NES, NET1, NETO2, NEU1, NEU3, NEU4, NEURL1, NEURL1-AS1, NEURL2, NEURL3, NEURL4, NEUROD4, NEUROG2-AS1, NEUROG3, NF1,
NF2, NFASC, NFAT5, NFATC1, NFATC2IP, NFATC3, NFATC4, NFE2, NFE2L1, NFE2L1-DT, NFE2L2, NFE2L3, NFE4, NFIA, NFIA-AS1, NFIB, NFIC, NFIL3, NFIX, NFKB1, NFKB2, NFKBIA, NFKBIB, NFKBID, NFKBIE,
NFKBIL1, NFKBIZ, NFRKB, NFS1, NFU1, NFX1, NFXL1, NFYA, NFYB, NFYC, NGDN, NGEF, NGFR, NGLY1, NGRN, NHEJ1, NHERF1, NHERF2, NHLRC1, NHLRC2, NHLRC3, NHLRC4, NHP2, NHSL1, NHSL3,
NIBAN1, NIBAN3, NICN1, NICOL1, NID1, NID2, NIF3L1, NIFK, NIFK-AS1, NIN, NINJ1, NINJ2, NINJ2-AS1, NIP7, NIPA1, NIPA2, NIPAL1, NIPAL2, NIPAL3, NIPBL, NIPSNAP2, NIPSNAP3A, NIPSNAP3B, NISCH, NIT1,
NIT2, NKAIN1, NKAIN4, NKAP, NKAPD1, NKAPP1, NKD1, NKILA, NKIRAS1, NKIRAS2, NKRF, NKTR, NKX2-1, NKX3-1, NKX3-2, NKX6-3, NLE1, NLGN1-AS1, NLGN2, NLGN4X, NLK, NLN, NLRC4, NLRC5, NLRP1,
NLRP11, NLRP14, NLRP3, NLRP4, NLRX1, NMBR, NMD3, NME1, NME1-NME2, NME2, NME3, NME6, NME7, NME9, NMI, NMNAT1, NMNAT3, NMRAL1, NMRK1, NMT1, NMT2, NNMT, NNT, NOA1, NOAZFP,
NOB1, NOC2L, NOC3L, NOC4L, NOCT, NOD1, NODAL, NOG, NOL10, NOL11, NOL12, NOL3, NOL4L, NOL6, NOL7, NOL8, NOL9, NOLC1, NOM1, NOMO2, NOMO3, NOP10, NOP14, NOP16, NOP2,
NOP53, NOP56, NOP58, NOP9, NOPCHAP1, NORAD, NOS1AP, NOS3, NOSIP, NOSTRIN, NOTCH1, NOTCH2, NOTCH2NLA, NOTCH2P1, NOTCH4, NOTUM, NOX3, NOX5, NOXA1, NOXO1, NPAS1, NPAT, NPB, NPBWR2, NPC1,
NPC1L1, NPC2, NPDC1, NPEPPS, NPEPPSP1, NPHP1, NPHP3, NPHP3-ACAD11, NPHP3-AS1, NPHP4, NPHS1, NPIPB2, NPIPB7, NPL, NPLOC4, NPM1, NPM2, NPPA-AS1, NPPB, NPPC, NPRL2, NPRL3, NPSR1-AS1, NPTN, NPTX1,
NPTX2, NPW, NPY1R, NPY6R, NQO2, NQO2-AS1, NR0B2, NR1D1, NR1D2, NR1H2, NR1H3, NR1H4, NR1I2, NR1I3, NR2C1, NR2C2, NR2C2AP, NR2F1, NR2F1-AS1, NR2F2, NR2F6, NR3C1, NR3C2, NR4A1, NR4A2,
NR4A3, NR6A1, NRAD1, NRARP, NRAS, NRAV, NRBF2, NRBP1, NRCAM, NRDC, NRDE2, NREP, NRF1, NRG1, NRG2, NRG4, NRGN, NRIP1, NRIP3, NRL, NRM, NRN1, NRP1, NRP2, NRROS,
NRSN2, NRSN2-AS1, NRXN2, NSA2, NSD1, NSD2, NSD3, NSDHL, NSFL1C, NSG1, NSG2, NSL1, NSMAF, NSMCE1, NSMCE1-DT, NSMCE2, NSMCE3, NSMCE4A, NSMF, NSRP1, NSUN2, NSUN3, NSUN4, NSUN5, NSUN6,
NT5C, NT5C2, NT5C3A, NT5C3B, NT5DC1, NT5DC2, NT5DC3, NT5DC4, NT5M, NTAN1, NTAN1P3, NTF3, NTHL1, NTM, NTMT1, NTN4, NTNG1, NTNG2, NTPCR, NUAK2, NUB1, NUBP1, NUBP2, NUBPL, NUCB1,
NUCB1-AS1, NUCB2, NUCKS1, NUCLEOLIN, NUDC, NUDCD1, NUDCD2, NUDCD3, NUDT1, NUDT11, NUDT13, NUDT14, NUDT15, NUDT16, NUDT16-DT, NUDT16L1, NUDT17, NUDT18, NUDT19, NUDT19P5, NUDT2, NUDT21, NUDT22, NUDT3, NUDT4,
NUDT5, NUDT6, NUDT7, NUDT8, NUDT9, NUF2, NUFIP1, NUFIP2, NUGGC, NUMA1, NUMBL, NUP107, NUP133, NUP153, NUP155, NUP160, NUP188, NUP205, NUP210, NUP214, NUP37, NUP42, NUP43, NUP50, NUP50-DT,
NUP54, NUP58, NUP62, NUP62CL, NUP85, NUP88, NUP93, NUP93-DT, NUP98, NUPR1, NUS1, NUSAP1, NUTF2, NUTM1, NUTM2A-AS1, NUTM2B-AS1, NVL, NWD1, NXF1, NXN, NXPE3, NXPH3, NXPH4, NXT1, NXT2,
NYAP1, OAF, OARD1, OAS1, OAS2, OAS3, OAT, OAZ1, OAZ2, OAZ3, OBI1, OBSCN-AS1, OBSL1, OCEL1, OCIAD1, OCIAD2, OCLN, ODAD1, ODAD3, ODAD4, ODAPH, ODC1, ODF2, ODF2L, ODR4,
OFD1, OGA, OGDH, OGDHL, OGFOD1, OGFOD2, OGFOD3, OGFR, OGFRL1, OGG1, OGT, OIP5, OIP5-AS1, OIT3, OLA1, OLFM1, OLFM2, OLFM3, OLFML2A, OLFML2B, OLFML3, OLMALINC, OLR1, OMA1, ONECUT1,
ONECUT2, ONECUT3, OOEPP2, OOSP2, OPA1, OPA3, OPLAH, OPN3, OPN5, OPRL1, OPRM1, OPTN, OR10AH1P, OR10W1, OR1F2P, OR1Q1, OR2H4P, OR51G1, OR5A2, OR5AZ1P, OR5M11, OR5M4P, OR6P1, OR7E14P, ORAI1,
ORAI2, ORAI3, ORC1, ORC2, ORC3, ORC4, ORC5, ORC6, ORM1, ORM2, ORMDL1, ORMDL2, ORMDL3, OS9, OSBP, OSBP2, OSBPL10, OSBPL10-AS1, OSBPL11, OSBPL1A, OSBPL3, OSBPL6, OSBPL7, OSBPL8, OSBPL9,
OSCAR, OSCP1, OSER1, OSER1-DT, OSGEP, OSGEPL1, OSGEPL1-AS1, OSGIN1, OSGIN2, OSM, OSMR, OSR2, OST4, OSTC, OSTCP2, OSTF1, OSTM1, OTOA, OTOP2, OTUB1, OTUB2, OTUD1, OTUD3, OTUD4, OTUD5,
OTUD6B, OTUD6B-AS1, OTUD7A, OTUD7B, OTULIN, OTULIN-DT, OTULINL, OTX1, OTX2, OVCA2, OVGP1, OVOL1-AS1, OVOS2P, OXA1L, OXA1L-DT, OXCT1, OXLD1, OXNAD1, OXR1, OXSM, OXSR1, OXTR, P2RX1, P2RX4, P2RX5,
P2RX5-TAX1BP3, P2RX6, P2RX7, P2RY10, P2RY11, P2RY12, P2RY14, P2RY6, P2RY8, P3H1, P3H3, P3H4, P4HA1, P4HA2, P4HB, P4HTM, PA2G4, PAAF1, PABIR1, PABIR3, PABPC1, PABPC1L, PABPC4, PABPN1, PACC1,
PACRG, PACRGL, PACS1, PACS2, PACSIN1, PACSIN2, PADI2, PAF1, PAFAH1B1, PAFAH1B2, PAFAH1B2P2, PAFAH1B3, PAFAH2, PAG1, PAGR1, PAICS, PAIP1, PAIP2, PAIP2B, PAK1, PAK1IP1, PAK2, PAK3, PAK4, PAK6-AS1,
PALB2, PALD1, PALLD, PALM, PALM3, PALMD, PALS1, PALS2, PAM, PAM16, PAN2, PAN3, PANK1, PANK1-AS1, PANK2, PANK3, PANK4, PANX1, PAOX, PAPOLA, PAPOLG, PAPSS1, PAPSS2, PAQR3, PAQR4,
PAQR5, PAQR7, PAQR8, PAQR9, PAQR9-AS1, PARAIL, PARD6A, PARD6B, PARD6G, PARG, PARGP1, PARK7, PARL, PARM1, PARN, PARP1, PARP10, PARP11, PARP12, PARP14, PARP15, PARP16, PARP2, PARP3, PARP4,
PARP6, PARP8, PARP9, PARPBP, PARS2, PART1, PARVB, PARVG, PASK, PATL1, PATL1-DT, PATL2, PATZ1, PAWR, PAWRP1, PAX5, PAX6, PAX8, PAX9, PAXBP1, PAXBP1-AS1, PAXIP1, PAXIP1-DT, PBDC1, PBK,
PBLD, PBRM1, PBX1, PBX1-AS1, PBX2, PBX3, PBX4, PC, PCAT19, PCAT7, PCBD1, PCBD2, PCBP1, PCBP1-AS1, PCBP2, PCBP3, PCBP4, PCCA, PCCB, PCDH1, PCDH10, PCDH12, PCDH9, PCDHA9, PCDHB14,
PCDHB2, PCDHGA10, PCDHGA12, PCDHGA7, PCDHGB1, PCDHGB3, PCDHGB6, PCDHGB7, PCDHGC3, PCED1A, PCED1B, PCED1B-AS1, PCF11, PCGF1, PCGF2, PCGF3-AS1, PCGF5, PCGF6, PCID2, PCIF1, PCK1, PCK2, PCLAF, PCLO, PCM1,
PCMT1, PCMTD1, PCMTD2, PCNA, PCNP, PCNT, PCNX1, PCNX2, PCNX3, PCNX4, PCNX4-DT, PCOLCE, PCOLCE-AS1, PCOLCE2, PCP4, PCSK1, PCSK4, PCSK5, PCSK6, PCSK7, PCSK9, PCTP, PCYOX1, PCYOX1L, PCYT1A,
PCYT1B, PDAP1, PDCD1, PDCD10, PDCD11, PDCD2, PDCD2L, PDCD2P1, PDCD4, PDCD5, PDCD6, PDCD6IP, PDCD7, PDCL, PDCL2P2, PDCL3, PDE11A, PDE1B, PDE2A, PDE2A-AS1, PDE4A, PDE4B, PDE4C, PDE4D, PDE4D-AS1,
PDE4DIP, PDE4DIPP6, PDE5A, PDE6B, PDE6D, PDE7A, PDE7B, PDE7B-AS1, PDE8A, PDE9A, PDF, PDGFA, PDGFA-DT, PDGFB, PDGFC, PDGFD, PDGFRB, PDGFRL, PDHA1, PDHB, PDHX, PDIA2, PDIA3, PDIA4, PDIA5,
PDIA6, PDIK1L, PDK1, PDK2, PDK3, PDK4, PDLIM1, PDLIM2, PDLIM3, PDLIM5, PDLIM7, PDP1, PDP2, PDPK1, PDPR, PDPR2P, PDRG1, PDS5A, PDS5B, PDSS1, PDSS2, PDXDC1, PDXDC2P, PDXDC2P-NPIPB14P, PDXK,
PDXP, PDXP-DT, PDZD2, PDZD7, PDZD8, PDZD9, PDZK1, PDZRN3, PEA15, PEAK1, PEBP1, PEBP4, PECAM1, PECR, PEDS1, PEDS1-UBE2V1, PEF1, PEG10, PEG13, PELATON, PELI1, PELI2, PELI3, PELO, PELO-AS1,
PELP1, PELP1-DT, PEMT, PER1, PER2, PER3, PERP, PES1, PET100, PET117, PEX1, PEX10, PEX11B, PEX11G, PEX12, PEX13, PEX14, PEX16, PEX19, PEX2, PEX26, PEX3, PEX39, PEX5, PEX5L,
PEX6, PFAS, PFDN1, PFDN2, PFDN4, PFDN5, PFDN6, PFKFB2, PFKFB3, PFKFB3-AS1, PFKFB4, PFKL, PFKM, PFKP, PFN1, PFN2, PFN4, PFPLP, PGA5, PGAM1, PGAM5, PGAP1, PGAP2, PGAP3, PGAP4,
PGAP6, PGBD1, PGBD2, PGBD4, PGBD5, PGC, PGCKA1, PGD, PGF, PGGT1B, PGK1, PGLS, PGLS-DT, PGM1, PGM2, PGM2L1, PGM3, PGP, PGPEP1, PGRMC2, PGS1, PHACTR1, PHACTR2, PHACTR4, PHAF1,
PHAX, PHB1, PHB2, PHC1, PHC2, PHC3, PHETA1, PHF1, PHF10, PHF11, PHF12, PHF13, PHF14, PHF19, PHF20, PHF20L1, PHF21A, PHF21B, PHF23, PHF3, PHF5A, PHF6, PHF7, PHF8, PHIP

Factor: BCL6 (BCL6 transcription repressor)
